Compound: sulindac
Species: Homo sapiens
Database: DrugCentral

Targets (9):
- GLO1 (glyoxalase I): pKi 4.11; enzyme
- RXRA (retinoid X receptor alpha): pIC50 4.08; nuclear hormone receptor
- AKR1B1 (aldo-keto reductase family 1 member B): pIC50 6.43; enzyme
- C5 (complement C5): pKd 6.24; secreted
- PTGS1 (prostaglandin-endoperoxide synthase 1): inhibitor; pIC50 5.92; enzyme
- PTGS2 (prostaglandin-endoperoxide synthase 2): inhibitor; mechanism of action; pIC50 4.25; enzyme
- MMP2 (matrix metallopeptidase 2): enzyme
- PTGES (prostaglandin E synthase): pIC50 4.1; enzyme
- GLRA1 (glycine receptor alpha 1): pEC50 6.42; ion channel
